Organism: Homo sapiens
Source: Enrichr library lncHUB lncRNA Co-Expression
Set type: genes whose expression correlates most with the named gene across public RNA-seq samples
Resource: https://amp.pharm.mssm.edu/lnchub/

Genes (100):
AVEN CLMB CDC26 ATP2B4 TRMT61A VOPP1 ATAD3A NOSIP KRT17 ADGRG7 SLC35G6 PLEK2 ERCC2 LAMA3 CBLC LGALS7B LGALS7 RPS6KA4 NKPD1 GJB5 GJB3 PLCB3 C19orf33 PSMC1 OR6P1
ZNF593 DUS2 RIN1 HRAS MDFI OR4L1 OR1S2 AURKAIP1 IGFL3 PUSL1 BRMS1 LRRN2 SNRPE UBALD2 CATSPER3 MRPL11 IL20RB SH2D3A NRDE2 OR5A2 IFI27L2 PTTG2 MRPL52 KLC3 PPAN
SACK1A AP2S1 BOP1 INKA1 DEFB107B S100A2 ALG1L1P CHMP4A GNA15 ZFAND2B SLX9 NUDT1 S100A7 FABP5 DEFB107A LBHD2 CLTB C1QTNF12 RNASE7 KLK8 NTMT1 FABP4 MIIP MRTO4 LYLDT1
MSMP KRT16 KLK9 AMELX LY6D KRTAP25-1 SFN RAET1G DCUN1D5 TMEM45A TSKS WNT4 SMCO2 FOSL1 KPTN OR10A7 ZNF165 ITGB4 EFNB1 RHOD S100A7P3 RGP1 SURF2 KCNK7 RRP1

Set: LINC02590
